# reduce

Organism: Homo sapiens
Source: Harmonizome dataset GeneRIF Biological Term Annotations
Set type: biological term
Association: gene-biological term associations from literature-supported statements describing functions of genes
Measurement: association by literature curation

Genes (592):
TLR4, IRF3, TERT, KCNH1, ITGA2B, KRAS, TNFSF11, PLCE1, TRB, BRSK2, TUFM, TP63, SIGMAR1, BCKDHB, BIRC5, TRPM4, SLC40A1, RBBP8, CD34, HCAR2, AGTR1, LCN2, CTNNB1, DNAJA1, EBAG9,
WDR36, GHRL, CYP2E1, RBL2, SLC2A3, IFNB1, KLRK1, EGFR, F8, PRKCE, TP73, ATM, CHRNA4, SELP, MVP, EIF2AK2, LAMP2, GCH1, TAS1R2, ATP1A1, NSD2, BHLHE41, MSI1, KL, HNF1A,
FGF1, HLA-DRB3, DUSP3, HLA-DRB1, GLI1, H2AZ1, TLR3, PPARG, HSP90AA1, CHGA, HFE, SLC25A10, ICAM1, BCAS2, REST, APOBEC3C, ABCB1, YWHAQ, SHANK2, PRKAA1, SERPINB9, HMOX1, ITGA5, BRCA1, PKLR,
XIAP, IL4, APOA5, SREBF1, NCOA7, HTR2A, CTSD, EIF2B2, GHRHR, HCST, RNF43, LAMB3, TFAM, SOD1, CCND2, CTC1, NEDD4, GCKR, AXIN1, CTSS, TOR1A, BSG, SLC5A7, MC1R, CAT,
PLCB1, DVL1, ERBB2, SIRT1, MRTFA, CXCL8, IGF1, VHL, MMP1, TNF, UGT2B10, ID1, ARRB2, MIR221, CTLA4, MTHFR, HBEGF, PPARD, KHDRBS1, ABCA1, NR0B2, NPY2R, PLG, NFE2L2, CASP3,
IGL, BGLAP, HSD11B1, SHBG, AGER, CDK5, ECE1, MC2R, MAPK8, HBS1L, CYP1A1, VDR, RHOA, ITGB1, GDF3, BRAF, DNMT3B, ANGPT2, RAC1, NLRX1, HOXB4, TXNIP, MIR195, TERF2, XRCC6,
RUNX3, PLA2G7, GSK3B, APCS, DOT1L, SERPINE1, KLF2, CSK, MMP14, PTK2B, APP, RBBP6, ROCK1, F3, TFPI, TSC1, BDKRB1, CD80, MIR222, TFF2, TGFB1, MIR21, HAVCR2, NPPB, FOS,
BRCA2, CD244, ERAP1, SCARB1, MDM2, SDHB, VEGFA, CTTN, CD9, AQP1, CHEK1, AKR1C1, GALC, NRP1, MECOM, PSEN1, RAF1, TPM1, MIR300, MIR93, SOX9, NFKB1, HLA-G, MLLT10, SUMO1,
TSC2, PTPN1, ANOS1, VWF, GSTM1, ADIPOQ, ADCY6, KLF4, OCRL, CYP2D6, ALOX12, GC, F11, UGT2B17, MT-ND2, HTR1B, AR, HSD17B1, TEK, LITAF, PTK2, MBL2, SP1, CDKN1A, CCKAR,
ALDH3A1, HSD11B2, YY1, CD40, CALCRL, SCGB1A1, PRDX4, AGT, RECQL5, CCND1, GOPC, LAMA4, SOD2, HMGA1, APOE, PROCR, SSTR1, GAS7, CD19, IL1B, PRKCA, GHSR, SNCA, MC4R, SMARCB1,
TP53, NR4A2, PARP1, NAT2, PRKAR1A, FCER1A, POR, STAT3, IGFBP7, PTK6, ATOX1, CENPA, TINF2, HAVCR1, MPL, TXN, EDN1, AKT1, NOTCH1, TCF7L2, ACP1, SIRPA, MAP2K4, IL10RA, PLAUR,
MIR29C, PTGER2, PNPLA6, ATP1B1, HAMP, UBE2I, CLU, CDKN2A, RPA1, MIR503, NLRP10, CPM, SFTPB, CFLAR, RELA, INSR, ERCC1, ADAMTS12, CTSK, APLP2, CYP3A5, FTO, LIPC, ABCG2, ENG,
TLR5, STC2, PGF, CDC25A, ANGPT1, PPP1CA, MPO, TOP2A, MIR126, HSPB1, SLC29A1, MET, WIF1, FHIT, TRIM5, TNNI3, NHLH2, INS, HLA-DQA1, SGTA, HSPA4, CYP2C9, PID1, ABCA4, JAK1,
PTPA, PGR, MMP9, ARFGAP1, TNNT2, PRNP, CASP2, CFTR, CAV1, CD38, DEFB4A, PIN1, HIF1A, NTN4, IGLC2, COMT, HTT, TPPP, NOS3, CCL3, CCL2, HMGB1, FUT1, CD47, EZH2,
SLC1A2, CD44, HP, PDE4D, NAT1, DCLRE1C, ESR1, MIR145, MOAP1, BAX, PTGIR, TGFBR2, BACE1, DAPK1, MIF, FASLG, CCR6, APOB, CDH2, TNC, PSMB8, REV1, CD81, HLA-B, PKM,
PEX3, JAK2, HLA-DPB1, CRP, CRHR1, SELE, HDAC6, ITGB3, LOX, PDGFA, MIR130A, PTGS1, FDX1, GDF5, MIR424, MGMT, KCNH2, VKORC1, LIPG, PTPRC, PTGS2, PDCD1, LAMC2, GSTT1, ABCC9,
CYP7A1, CACNA1H, ADA, MYOC, IL18, ADAMTS13, FN1, ADM, IL11, DGAT2, PDK1, CYBRD1, IFNL3, RREB1, HGF, TAS2R3, TERF1, PKD1, CDKN2B, TNFSF12, INHBC, PAX1, APOH, NTRK1, TRPV4,
BCL2, PCA3, ADAMTS2, IL1A, PABPN1, YBX1, P2RX5, GSK3A, MT-TI, FOLH1, JUN, GRP, CDC42, SLBP, NOD2, F5, GSTA1, GRIK1, PTGER4, ESR2, IL5, SERPINF1, IFNA1, KLK3, FZR1,
UGT1A1, GSN, F7, EIF2B5, PCNA, PALD1, TLR2, KCNJ10, LEP, MYB, FOSB, INPP5D, DRD2, MMP2, GPX2, CDH1, KCNJ11, PROC, FABP1, IL10, MAPT, ZKSCAN1, BDNF, EIF2A, HSPA5,
MIR1228, NR4A3, PDGFB, NR3C1, TNFRSF11B, HCAR3, SCN2A, MAPK14, OPTN, PTEN, ADIPOR2, KLK4, ANXA5, GBA1, ADORA1, IL6, SH2D1A, HAS3, ADORA2B, ANGPTL4, HDAC4, IGFBP1, TNFSF10, BMI1, MIR365A,
RGS1, CD163, CAMK2D, AHSG, F12, PLIN1, TNFSF13B, LGALS2, APOA1, GIT2, PRKAA2, IRF6, CYP11B2, BCL2L1, TIMP1, IL19, CD74, SELPLG, KCNN3, ALPL, NCOA3, L1CAM, NPC1L1, MTOR, TMPRSS11A,
KEAP1, DPYD, CXCR3, SLC26A9, MIR124-1, MTRR, KIR2DL3, LYZ, ZFYVE16, CDKN1C, ABCC8, P2RX7, CD209, VRK1, EIF2B1, PPARA, DIABLO, FGF23, SRY, CSF2, MIR211, ATP7B, CYP19A1, OGG1, P2RY1,
GNLY, HNF4A, KIT, SCRIB, GSTP1, LRPPRC, PDX1, IL21, GJB1, RARRES2, CD36, IKBKB, TTR, P2RY2, KDR, FLT1, CCNE1, CXCL10, SP3, TMPRSS6, HCAR1, STIM1, DCPS, STING1, HBB,
NR4A1, POU5F1, MYH7, IFNG, CAPN1, JAG1, CASP8, PI3, PNKP, SEMA3A, GJB2, EP300, ZMPSTE24, APEX1, IGFBP6, CYP3A4, SPINK1
